Term: retinoschisis
Species: Homo sapiens
Database: DISEASES (Jensen lab), knowledge channel; confidence from 1 to 5
Description: A vitreoretinal dystrophy characterized by splitting of the neuroretinal layers. It occurs in two forms: degenerative retinoschisis and X chromosome-linked juvenile retinoschisis.
Identifier: DOID:8465
Synonyms: degenerative retinoschisis; juvenile retinoschisis; retinoschises; RS
Parent terms: is a retinal degeneration
Child terms with annotated genes: X-linked juvenile retinoschisis 1 (1)

Genes annotated directly (1):
- RS1 (retinoschisin 1): confidence 5, MedlinePlus
